Organism: Dictyostelium discoideum
Source: Gene Ontology annotations
Aspect: molecular function
Evidence codes: IEA electronic annotation

Genes annotated directly: enables, IEA (10):
atg7, DDB_G0268496, DDB_G0277047, mocs3, nae1, sae1, uae1, uba2, uba5, ube1c

GO term: ubiquitin-like modifier activating enzyme activity
Catalysis of the activation of small proteins, such as ubiquitin or ubiquitin-like proteins, through the formation of an ATP-dependent high-energy thiolester bond.
Identifier: GO:0008641
Parent terms: is a ligase activity, forming carbon-sulfur bonds; is a catalytic activity, acting on a protein; is a ATP-dependent activity
Child terms with annotated genes: ubiquitin activating enzyme activity (2); Atg12 activating enzyme activity (1); Atg8 activating enzyme activity (1); FAT10 activating enzyme activity (1); NEDD8 activating enzyme activity (2); SUMO activating enzyme activity (2); URM1 activating enzyme activity (1); UFM1 activating enzyme activity (1)
